Organism: Homo sapiens
Source: miEAA, GO Annotations indirect mature

microRNAs (138):
- hsa-let-7b-5p
- hsa-miR-100-5p
- hsa-miR-106a-5p
- hsa-miR-106b-5p
- hsa-miR-1206
- hsa-miR-124-3p
- hsa-miR-128-3p
- hsa-miR-1281
- hsa-miR-129-5p
- hsa-miR-1298-5p
- hsa-miR-1304-3p
- hsa-miR-1307-3p
- hsa-miR-130a-3p
- hsa-miR-130b-3p
- hsa-miR-132-3p
- hsa-miR-142-3p
- hsa-miR-144-3p
- hsa-miR-150-5p
- hsa-miR-154-5p
- hsa-miR-16-1-3p
- hsa-miR-17-5p
- hsa-miR-186-5p
- hsa-miR-190a-3p
- hsa-miR-191-5p
- hsa-miR-1915-3p
- hsa-miR-192-5p
- hsa-miR-19a-3p
- hsa-miR-19b-3p
- hsa-miR-200b-3p
- hsa-miR-200c-3p
- hsa-miR-205-5p
- hsa-miR-20a-5p
- hsa-miR-20b-5p
- hsa-miR-2116-3p
- hsa-miR-212-3p
- hsa-miR-221-3p
- hsa-miR-2276-3p
- hsa-miR-26a-1-3p
- hsa-miR-26a-5p
- hsa-miR-26b-5p
- hsa-miR-301a-3p
- hsa-miR-301b-3p
- hsa-miR-30a-5p
- hsa-miR-3163
- hsa-miR-329-5p
- hsa-miR-335-5p
- hsa-miR-33a-5p
- hsa-miR-33b-5p
- hsa-miR-340-5p
- hsa-miR-34a-5p
- hsa-miR-3658
- hsa-miR-3662
- hsa-miR-3666
- hsa-miR-3680-3p
- hsa-miR-369-3p
- hsa-miR-374a-5p
- hsa-miR-374b-5p
- hsa-miR-375-3p
- hsa-miR-377-5p
- hsa-miR-378a-3p
- hsa-miR-3921
- hsa-miR-410-3p
- hsa-miR-4277
- hsa-miR-4284
- hsa-miR-429
- hsa-miR-4295
- hsa-miR-431-5p
- hsa-miR-4477a
- hsa-miR-448
- hsa-miR-4485-5p
- hsa-miR-450b-5p
- hsa-miR-4524b-3p
- hsa-miR-454-3p
- hsa-miR-4638-5p
- hsa-miR-4653-5p
- hsa-miR-4659a-3p
- hsa-miR-4659b-3p
- hsa-miR-4682
- hsa-miR-4713-5p
- hsa-miR-4714-5p
- hsa-miR-4726-3p
- hsa-miR-4789-3p
- hsa-miR-5011-5p
- hsa-miR-507
- hsa-miR-518a-5p
- hsa-miR-519a-3p
- hsa-miR-519b-3p
- hsa-miR-519c-3p
- hsa-miR-519d-3p
- hsa-miR-526b-3p
- hsa-miR-526b-5p
- hsa-miR-527
- hsa-miR-532-3p
- hsa-miR-539-5p
- hsa-miR-548ac
- hsa-miR-548ae-3p
- hsa-miR-548ah-3p
- hsa-miR-548aj-3p
- hsa-miR-548am-3p
- hsa-miR-548aq-3p
- hsa-miR-548az-5p
- hsa-miR-548bb-3p
- hsa-miR-548d-3p
- hsa-miR-548h-3p
- hsa-miR-548j-3p
- hsa-miR-548t-5p
- hsa-miR-548x-3p
- hsa-miR-548z
- hsa-miR-551b-5p
- hsa-miR-557
- hsa-miR-5582-3p
- hsa-miR-5584-3p
- hsa-miR-5692b
- hsa-miR-5692c
- hsa-miR-578
- hsa-miR-580-3p
- hsa-miR-580-5p
- hsa-miR-586
- hsa-miR-6086
- hsa-miR-618
- hsa-miR-629-3p
- hsa-miR-6507-5p
- hsa-miR-655-5p
- hsa-miR-670-3p
- hsa-miR-6741-3p
- hsa-miR-6764-5p
- hsa-miR-6778-3p
- hsa-miR-6814-5p
- hsa-miR-6840-3p
- hsa-miR-6867-3p
- hsa-miR-6875-3p
- hsa-miR-6890-3p
- hsa-miR-8084
- hsa-miR-8485
- hsa-miR-93-3p
- hsa-miR-93-5p
- hsa-miR-942-5p
- hsa-miR-96-3p

microRNA set: arachidonate-CoA ligase activity (GO:0047676)
